GDP-Man:Man(2)GlcNAc(2)-PP-Dol alpha-1,6-mannosyltransferase activity
Danio rerio, Gene Ontology annotations

Catalysis of the reaction: an alpha-D-Man-(1->3)-beta-D-Man-(1->4)-beta-D-GlcNAc-(1->4)-alpha-D-GlcNAc-diphospho-di-trans,poly-cis-dolichol + GDP-alpha-D-mannose = an alpha-D-Man-(1->3)-[alpha-D-Man-(1->6)]-beta-D-Man-(1->4)-beta-D-GlcNAc-(1->4)-alpha-D-GlcNAc-diphospho-di-trans,poly-cis-dolichol + GDP + H+.

Identifier: GO:0102704
Parent terms: is a alpha-1,6-mannosyltransferase activity; is a GlcNAc(2)-PP-Dol mannosyltransferase activity
Aspect: molecular function
Evidence codes: IEA electronic annotation; ISS sequence or structural similarity

Genes annotated directly (1):
- alg2 (ALG2 alpha-1,3/1,6-mannosyltransferase): enables, IEA; ISS
